microRNA set: aldo-keto reductase (NADP) activity (GO:0004033)
Species: Mus musculus
Database: miEAA, GO Annotations indirect mature

microRNAs (8):
- mmu-miR-188-5p
- mmu-miR-448-5p
- mmu-miR-19b-3p
- mmu-miR-694
- mmu-miR-3968
- mmu-miR-124-3p
- mmu-miR-7b-5p
- mmu-miR-297a-5p
